Transcription factor: MYPOP (Myb related transcription factor, partner of profilin)
Species: Homo sapiens
Database: ChEA3, ARCHS4 co-expression library
Content: the 300 genes whose expression follows the factor's most closely across public RNA-seq samples

Co-expressed genes (300):
ZNF865 ATP6V0C KLF16 CTDNEP1 PRKACA PPP1R9B PRR12 CIC FBRSL1 GSK3A SCAF1 CHCHD10 PIP5K1C ATXN7L3 DGKZ GIT1 AKT1S1 BTBD2 ZNF787 TLE5 GRINA PLEKHM2 CALM3 PPP6R1 MAP7D1
PPP1R12C REXO1 UBE2M GNB2 ITPK1 FBRS ERF ZNF598 FBXL19 NELFB MED25 DVL1 CSNK1G2 ZNF358 UBALD1 PANX2 SENP3 IRF2BP1 MLLT1 NACC1 MAP2K2 U2AF2 ZDHHC8 SBF1 CENPB
CEP170B SF3A2 DNAJC5 OGFR ZMIZ2 CAMTA2 WDTC1 TMEM259 ARHGDIA RAB5C RAB35 RNF187 KCNAB2 PTPN23 SLC25A23 PITPNM1 MBOAT7 CHMP4B IQSEC2 SLC2A4RG ARF3 MEF2D KLC2 ABHD17A MINK1
SIRPA CAPN15 CAPNS1 LRP3 PNPLA6 ATN1 ULK1 PRPF19 DNAJB2 SH3BP5L GRK2 NCOR2 TFE3 TNK2 CA11 MARK2 BAG6 MAZ MAPK8IP3 RPS6KA4 IQSEC1 CPLX1 CHERP MAP3K10 PRRC2A
TAOK2 STRN4 ZYX NCLN UPF1 PKN1 LMTK3 CTXN1 CLSTN1 PRKAR1B TBKBP1 RPL28 HNRNPUL1 CCDC106 CLPTM1 DCAF15 SNCB RAVER1 KIFC2 RAB1B ELK1 INTS1 LMTK1 INO80E PTPA
SBNO2 CLUH KCNC3 SNRNP70 MAP3K11 ASPNAT NSMF PIK3R2 PACSIN1 CBX7 SART1 PPDPF ARL8A PRKCSH ATP13A2 RNF44 PHYHIP ZBTB7B SYN1 EFHD2 HCN2 EEF1A2 NCS1 SH3BP1 CARM1
WBP2 KMT2B CSK GNAI2 TRAF7 PPP3R1 MT-ND3 EVI5L GNB1 RXRA KCTD17 RAB11B CAMKK2 BRSK1 CPTP MARK4 TBC1D10B PGAP6 UBALD2 BCL9L PCBP1 SLC25A22 ANAPC2 TPRN REPIN1
VASP MTA1 ABR ZNF777 SKI IRAK1 PCNX3 DAZAP1 LSM14B IMPDH1 DLG4 DUS1L ATXN2L CEND1 KCNJ4 SLC17A7 DDN PBX2 PDXP EPN1 PLPPR2 DDX54 NRGN SCYL1 HNRNPUL2
JPH3 LYNX1 SCRIB MGAT5B ADGRL1 SAMD1 TGFB1 PACS1 SH3GL1 ANKRD52 CNOT3 EHBP1L1 FNDC10 CLASRP STMN3 PPP2R5B B4GALT2 GRIN1 NCDN CIZ1 ZER1 CLCN7 GRK6 WIZ RNF208
PPFIA3 SLC12A5 SF1 ACAP3 CAMK2A NEURL4 SSBP4 FBXO41 AGAP3 LMF2 SZRD1 GIPC1 STK11 HCFC1 SNPH MOGS DNM1 FAIM2 NGEF CRTC1 TMEM184B TPPP ZDHHC18 MBD6 HSF1
UBQLN4 NADK CPLX2 MAPRE3 MAPK11 DIRAS1 FBXL16 ABHD8 MAP2K7 PNMA8B RBFOX1 YWHAG NUCB1 PHC2 ZC3H7B SYMPK ZNF768 SF3A1 PXN SLC6A17 PSD MTSS2 MID1IP1 CLSTN3 TOLLIP
INPPL1 PPP2R2C SPI1 SDF4 INO80B-WBP1 ESRRA RFNG AGAP2 PRR14 TOM1L2 ARHGEF2 LRP10 DMTN DYNLL2 KCNJ9 GABRD BAX AKT1 TRIM8 AP3D1 ARRB2 POLRMT SETD1A DENND4B AP2A1
